PMC10559873__F6
Homo sapiens, Harmonizome dataset PFOCR Pathway Figure Associations 2024

Detail of pathways (Pathway Figure Optical Character Recognition, )

Study: PMC10559873
Link: https://pfocr.wikipathways.org/figures/PMC10559873__F6.html
Set type: pathway
Association: protein-pathway associations extracted from figures in published literature
Measurement: association by literature curation

Genes (12):
CD4, FADD, FRK, JAK2, KL, LCN2, MT-CO2, PAH, S100A9, SELE, TH, TNF
